# decreased protein level during meiotic cell cycle

Organism: Schizosaccharomyces pombe
Source: PomBase single-locus phenotype annotations

A cell phenotype in which the amount of protein measured in a cell during the meiotic cell cycle is lower than normal. Total protein or a specific protein may be affected.

Genes whose perturbation gives this phenotype (1):
- cam1 (calmodulin): cam1-22,117 (amino_acid_mutation, Not assayed or wild type, microscopy) PMID:20833892

Further genes annotated to more specific terms (5):
plo1 mcp7 cuf2 crp79 mes1

Identifier: FYPO:0004991
Synonyms: reduced protein level during meiotic cell cycle
Parent terms: is a decreased protein level
Child terms with annotated genes: decreased protein level during meiosis (4); decreased protein level during meiotic interphase (1)
